Oceanites oceanicus: curated Gene Ontology annotations
Source: UniProt-GOA
Evidence codes: ISS sequence or structural similarity

mitochondrial inner membrane (cellular component, GO:0005743)
- MT-CYB (Cytochrome b): located in, ISS
